Organism: Homo sapiens
Source: ChEA3 tissue library, breast
Content: genes co-expressed with the factor in samples of this tissue

Co-expressed genes (300):
RO60, BIRC6, PHF3, MGA, ALMS1, ZNF460, RIF1, CEP350, ERCC6L2, RLIM, ZBED6, CEP192, RICTOR, ZBTB37, SETX, ATAD2B, DNAH14, USP34, RANBP2, INO80D, RBM12B, SMG1P3, ZNF148, ATR, XRN1,
TOR1AIP2, HAPSTR1, FNIP1, ZNF484, RNF169, MPHOSPH9, USP37, MAP3K2, AFG2A, SMCHD1, ZNF644, UBR2, VCPIP1, MKLN1, SBNO1, GDAP2, PHC3, ZZZ3, SLF2, FRYL, MIB1, CPLANE1, VPS13A, NHLRC2, HELLS,
CTDSPL2, CLOCK, PTPN4, RANBP17, NPAT, ZFX, ZNF124, TAOK1, GAPVD1, NOTCH2NLA, THADA, ELK4, ZNF518A, LTN1, KLHL11, INTS6, USF3, OTULIN, SMG1P1, BRCA2, PIKFYVE, BRWD1, POMK, PUS7L, SMG1,
APC, AC092881.1, KANSL1L, DMXL1, HERC1, ZNF141, SENP6, LIN7C, VPS13B, TBL1XR1, TAS2R64P, DNAJB14, MCM9, ARID2, PHACTR2, MDM4, ARHGAP5, ZFYVE16, DGKH, ZNF564, CLASP2, VMA21, ERBIN, PSMD10P1, ZNF252P,
STX17, NIN, ASH1L, SHPRH, DENND4C, TAS2R13, BLTP1, SP3, FANCM, PRR14L, ZNF507, UBN2, DDX6, CREB1, RBM15, CHD1, SMC5, TAS2R50, PTBP2, BNIP3P40, ZNF736, REV3L, ZNF260, WAPL, RGPD8,
BMS1P2, KIF27, ZNF250, ZNF510, LRBA, SMC6, TASOR, DCAF16, ARL5A, DYRK1A, ZNF33A, FBXL4, ZNF407, WDFY3, ZBTB24, RP11-506H20.2, PHF20L1, VPS13C, ACAP2, TOGARAM1, HELZ, NR2C2, PLCG2, DICER1, LRIG2,
MATR3, CASP8AP2, HECTD1, ZNF292, RALGAPA1, ZFP30, RC3H2, RAPGEF6, CEP295, ZC3H11A, BARD1, ICE1, RP11-767L7.1, MOB1A, ZNF254, USP15, CHML, ZNF91, MYO9A, ZBTB41, MDN1, ARHGAP12, PIK3C2A, CCSER1, CEP97,
SCAF11, ATM, RUFY2, SYNE2, STAG1, SPICE1, RP11-39E3.5, PHIP, ICE2, BCLAF1, DMXL2, SP4, ATF7IP, ZMYM1, REV1, STAM2, EPS15, HACE1, PTAR1, ZNF33B, BTAF1, AQR, LNPK, TMEM161B, GEN1,
MACF1, KLHL28, TAS2R19, ALG10B, XIAP, NDUFS1, B3GALT2, USP6NL, ZNF708, ZBTB35, MTRNR2L12, PGGT1B, BMPR1A, LNPEP, BRWD3, PLLP, TRIP12, RLF, NAA25, USP38, TMED8, NIPBL, ZNF678, TET2, ATG2B,
SCAI, ZNF267, TAF1, BACH1, MMS22L, APPL1, RP11-1023L17.1, TIGD1, SUGT1, SLC2A3P4, ZNF624, PPP1R12A, MSH6, KLHL24, UBR3, CDK13, OXNAD1, PARGP1, ZNF286A, RP11-72B4.2, ZNF654, CHD9, RP11-17E4.1, DOCK1, ATL3,
ZNF714, PDHA1P1, JMJD1C, TRAPPC8, ELF2, PDS5B, H4C5, ZC3H14, RBL1, ZNF24, GAN, ZNF780B, ZNF121, ZNF106, DCP2, ZNF587B, N4BP2L2, CCSAP, BMS1P1, GNAI3, LIN54, SLC35A3, H2AC20, ZNF562, KNL1,
RP11-351O1.4, ZMYM2, MTRNR2L1, RP11-767L7.2, GPATCH2L, ZNF594, PBRM1, SCAF8, WASHC4, STRN, USP9X, EVI5, RP11-575G13.2, ZNF808, PANK3, CCNT2, ATAD5, PPP4R2, VPS13D, ANGEL2, MED13, SMAD5, SFT2D2, DCUN1D1, DOCK7

Transcription factor: ZNF451 (zinc finger protein 451)
